Disease: Ehlers-Danlos syndrome classic type 1
Species: Mus musculus
Database: Rat Genome Database disease ontology annotations
Description: An Ehlers-Danlos syndrome that is characterized by loose-jointedness and fragile, bruisable skin that heals with peculiar 'cigarette-paper' scars and that has material basis in heterozygous mutation in the collagen alpha-1(V) gene (COL5A1) on chromosome 9q34.
Identifier: DOID:14720
Synonyms: EDS1; EDSCL1; EDS I; Ehlers-Danlos syndrome, classic severe form; Ehlers-Danlos syndrome, classic type; Ehlers-Danlos syndrome, Gravis type
Parent terms: is a autosomal dominant disease; is a Ehlers-Danlos syndrome
Evidence codes: IAGP association of genotype and phenotype; ISO sequence orthology

Genes annotated directly (19):
- Adamts13 (ADAM metallopeptidase with thrombospondin type 1 motif 13): ISO from ClinVar PMID:28492532
- Aebp1 (AE binding protein 1): ISO from ClinVar PMID:25741868
- Col1a1 (collagen, type I, alpha 1): ISO from ClinVar PMID:10739762
- Col1a2 (collagen, type I, alpha 2): ISO from ClinVar PMID:10027910; ISO from ClinVar PMID:11288717
- Col3a1 (collagen, type III, alpha 1): ISO from ClinVar PMID:20648054
- Col5a1 (collagen, type V, alpha 1): IAGP from MouseDO; ISO from OMIM; ISO from ClinVar PMID:10471441; 2 more
- Col5a2 (collagen, type V, alpha 2): IAGP from MouseDO; ISO from ClinVar PMID:11940702; ISO from ClinVar PMID:16199547
- Dnajb6 (DnaJ heat shock protein family (Hsp40) member B6): ISO from ClinVar PMID:22366786
- Flna (filamin, alpha): ISO from ClinVar
- Lcn9 (lipocalin 9): ISO from ClinVar PMID:28492532
- Lum (lumican): IAGP from MouseDO
- Med12 (mediator complex subunit 12): ISO from ClinVar PMID:28492532
- Myh11 (myosin, heavy polypeptide 11, smooth muscle): ISO from ClinVar PMID:25741868
- Ntng2 (netrin G2): ISO from ClinVar PMID:28492532
- Slc2a10 (solute carrier family 2 (facilitated glucose transporter), member 10): ISO from ClinVar PMID:28492532
- Spaca9 (sperm acrosome associated 9): ISO from ClinVar PMID:28492532
- Tgfbr1 (transforming growth factor, beta receptor I): ISO from ClinVar PMID:28492532
- Thsd7b (thrombospondin, type I, domain containing 7B): ISO from ClinVar PMID:25741868
- Ttf1 (transcription termination factor, RNA polymerase I): ISO from ClinVar PMID:28492532
